mitochondrial proton-transporting ATP synthase complex, coupling factor F(o) (GO:0000276)
Mus musculus, miEAA, GO Annotations indirect mature

microRNAs (11):
- mmu-miR-101c
- mmu-miR-139-5p
- mmu-miR-181b-5p
- mmu-miR-34b-5p
- mmu-miR-425-5p
- mmu-miR-466f-3p
- mmu-miR-489-3p
- mmu-miR-667-3p
- mmu-miR-673-5p
- mmu-miR-697
- mmu-miR-878-3p
